Organism: Candida albicans SC5314
Source: Gene Ontology annotations
Aspect: biological process
Evidence codes: IBA biological aspect of ancestor; IEA electronic annotation

Genes annotated directly (3):
- EFR3: involved in, IBA
- NCE102 (Nce102p): involved in, IBA
- RAS1 (Ras family GTPase): acts upstream of or within, IEA

Further genes annotated to more specific terms (17):
- APL2 (Apl2p)
- APL4 (Apl4p)
- APM1 (Apm1p)
- ARL3 (Arf family GTPase)
- BUD7 (exomer complex subunit)
- CAALFM_C202000WA (uncharacterized protein)
- CAALFM_CR05310WA (uncharacterized protein)
- ENT3 (Ent3p)
- GEA2 (Arf family guanine nucleotide exchange factor)
- GGA2 (phosphatidylinositol 4-phosphate-binding protein)
- PIKA (1-phosphatidylinositol 4-kinase)
- PIKALPHA
- RGD1 (Rgd1p)
- SEC18 (AAA family ATPase)
- SFH5 (Sfh5p)
- SYS1 (Sys1p)
- VPS35 (retromer subunit)

GO term: protein localization to plasma membrane
A process in which a protein is transported to, or maintained in, a specific location in the plasma membrane.
Identifier: GO:0072659
Parent terms: is a protein localization to membrane; is a protein localization to cell periphery
Child terms with annotated genes: Golgi to plasma membrane protein transport (11); endosome to plasma membrane protein transport (7)
